# nicotinamide adenine dinucleotide biosynthesis, the salvage pathway

Organism: Rattus norvegicus
Source: Rat Genome Database Pathway Ontology annotations
Evidence codes: ISO sequence orthology

Those metabolic reactions involved in the synthesis of nicotinamide adenine dinucleotide (NAD) from precursors such as nicotinamide, nicotinic acid or nicotinamide riboside, collectively known as vitamin B3 or niacin.

Genes annotated directly (8):
- Nmrk2 (nicotinamide riboside kinase 2): ISO PMID:20007326
- Nadsyn1 (NAD synthetase 1): ISO PMID:20007326
- Nmnat3 (nicotinamide nucleotide adenylyltransferase 3): ISO PMID:20007326
- Naprt (nicotinate phosphoribosyltransferase): ISO PMID:20007326
- Nmrk1 (nicotinamide riboside kinase 1): ISO PMID:20007326
- Nmnat2 (nicotinamide nucleotide adenylyltransferase 2): ISO PMID:20007326
- Nmnat1 (nicotinamide nucleotide adenylyltransferase 1): ISO PMID:20007326
- Nampt (nicotinamide phosphoribosyltransferase): ISO PMID:20007326

Identifier: PW:0001375
Synonyms: NAD biosynthesis, the salvage pathway
Parent terms: is a nicotinamide adenine dinucleotide biosynthetic pathway
